Gene group: Unclassified adenylyltransferases (ADTF-U)
Species: Drosophila melanogaster
Database: FlyBase gene groups
Identifier: FBgg0001285
Parent terms: subgroup of Adenylyltransferases (ADTF)

Members (8):
- Ppat-Dpck (Bifunctional Phosphopantetheine adenylyltransferase - Dephospho-CoA kinase)
- Fic (Fic domain-containing protein)
- Uba4 (Ubiquitin-like activating enzyme 4)
- Papss (PAPS synthetase)
- cin (cinnamon)
- Flad2 (Flavin adenine dinucleotide synthetase 2)
- Flad1 (Flavin adenine dinucleotide synthetase 1)
- Nmnat (Nicotinamide mononucleotide adenylyltransferase)
